normal cellular response to copper ion
Schizosaccharomyces pombe, PomBase single-locus phenotype annotations

A cellular response phenotype observed in the vegetative growth phase of the life cycle in which the cellular response to copper ions is normal (i.e. indistinguishable from wild type).

Identifier: FYPO:0000973
Synonyms: normal cellular response to copper; normal cellular response to copper ion during vegetative growth
Parent terms: is a normal cellular response to chemical stimulus during vegetative growth

Genes whose perturbation gives this phenotype (1):
- gsa1 (glutathione synthetase large and small subunit Gsa1): gsa1-G373D (amino_acid_mutation, Not assayed or wild type, cell growth assay) PMID:10219997
